digestive hormone activity
Mus musculus, Gene Ontology annotations

The action characteristic of a hormone that takes part in the digestion process.

Identifier: GO:0046659
Parent terms: is a hormone activity
Aspect: molecular function
Evidence codes: IEA electronic annotation; ISO sequence orthology; ISS sequence or structural similarity

Genes annotated directly (1):
- Sct (secretin): enables, ISS; ISO; IEA
